# Pfkfb2

Organism: Mus musculus
Source: miEAA, miRTarBase mature

microRNAs (3):
mmu-miR-324-3p, mmu-miR-1929-5p, mmu-miR-377-3p
